Transcription factor: LTF (lactotransferrin)
Species: Homo sapiens
Database: ChEA3 tissue library, heart
Content: genes co-expressed with the factor in samples of this tissue

Co-expressed genes (300):
LGALS9, SP110, PSMB9, IFNAR2, TAP1, KIAA0040, MT1M, CASP1, CCRL2, LILRA6, LAP3, SPAAR, SIGLEC9, TLR2, ZBED1, ADIRF, NINJ2, RPS2P32, OAS1, MALL, CD33, GBGT1, C6orf47, OR7E47P, IGKC,
RP11-381O7.3, PRR34, ADGRG3, RHBDL2, GABARAPL1, DYNLT5, APBB1IP, IQSEC3, GPS2, SLC25A18, CCDC32, CTD-3088G3.8, MT1A, BEND3P1, SYNM, POLDIP2, CCM2L, SEC16B, IDS, ST6GALNAC6, PINK1, CD48, RRN3P2, RNASE4, AK1,
TNF, VNN2, GPR132, ZFP92, HLA-K, RP11-236F9.2, VXN, RP11-295P9.13, AAMDC, TGFBR3L, CELF6, MRAP, CBR3, THTPA, NUDT7, TIRAP, RP11-903H12.5, SIGLEC11, CCL3, ACTG1P17, FCGR1A, MPEG1, SLC35G2, METTL21EP, FCGR2B,
RP4-777O23.3, RGS5, APOBEC3A, KIAA1614, LRRC77P, AC097374.2, RP11-697N18.3, AP003419.11, PTCHD3P1, TRAF3IP3, MT1JP, ADAP2, IL2RA, ARIH2, RP11-822E23.6, RP11-574E24.3, CTXND1, ABCB1, ACR, ABHD16A, RPL23AP1, SIGLEC16, LILRA3, IGSF22, BP-2189O9.2,
RP11-104G3.2, NOL12, IGHG4, AP4B1, SULT1A4, IDSP1, RP11-184J23.2, HCAR2, C1QTNF9, SERGEF, CPT2, RP3-461F17.3, RP11-848P1.9, C1QTNF9B, SLC25A34, REP15, RP11-96A1.4, ENDOU, RP13-512J5.1, RP11-111F5.5, RP11-106M3.2, BMS1P8, PIK3R6, FTCDNL1, OVCA2,
GBP5, SULT1A3, CD38, DOC2B, RP11-755J8.1, NAA60, AF011889.5, JAKMIP3, AC025335.1, SAA2, TP53TG3D, RPS9P1, LINC00674, RP11-419C5.2, HSD17B13, FBXW10B, FAM182B, RP11-477J21.2, HSD17B3, VPS11, ST3GAL1P1, C10orf143, ZFP41, CCDC192, RNASE2,
AC007283.4, RP11-347H15.5, CSPG4P13, BEND3P3, CPO, RAB44, BP-21264C1.1, HSPA12A, FCGR1BP, TRDC, RP11-182J1.14, ADAD2, MDP1, BMS1P3, CALM1, FGF14, RP11-274B21.12, CYP4F12, RP11-96C23.11, SLC24A4, RP11-141C7.2, BPI, RP11-346M5.1, HLA-DQB2, NEURL4,
IGHG2, HCG27, RP11-568K15.1, RP11-250H24.2, SAA1, OPLAH, SRARP, NDUFV2P1, AGAP10P, NUP210P3, DNAJB13, SLC25A1P5, RPL23AP64, RP11-506K19.1, BP-2171C21.2, RPL23AP87, LRTM3, BCORP1, ANKRD20A17P, CYP4F35P, AKR1C8, FLRT1, RP11-6L6.2, HLA-J, RP11-507M3.1,
RCL1, CALHM6, ROPN1L, KIZ, MISFA, ANKRD20A2P, GJA9, CR1, MAFIP, C3orf86P, UCHL3, MBL1P, AC010547.9, SMIM2, LILRA5, BX004987.1, ADAM20P1, KIF9, CHL1, NUDT3, ACOT6, GCSHP3, RP1-302G2.5, PPP1R42, RP11-50E11.2,
AQP2, WASHC2EP, XXBAC-BPG181B23.6, ITPRIPL2, RAI2, BLNK, CFAP99, ANTXRL, MUC22, LRCOL1, MICE, KRT5, AC004381.8, MIPEPP3, MUC5B, PLA2G4E, ZNF536, RAET1G, TEKT4, KRT6A, RP4-803A2.2, SUGT1P3, PDXDC2P, ANG, RP11-206L10.8,
PZP2P, NBEAP1, TSSK1B, TMEM62, SLC16A6, GPR79P, ZNF341, TP53TG3, ZFAT, AP000347.4, RP11-1221G12.2, RP11-497H16.7, EOLA1, BMP8A, SLC22A4, RP11-69H7.2, BMS1P7, RPL23AP34, RP13-33H18.1, JAG2, CT62, GHRL, RP11-392E22.5, OR8T1P, RP11-508N22.9,
TEX12, RP11-204M4.2, AC130709.1, RPL23AP53, HCG9P5, GXYLT1P4, H2BP1, LILRB3, SYNJ2BP-COX16, RASA4CP, GOLGA8M, HCAR3, PPP1R2, ANKRD20A8P, RNASE3, TTC36, MRPL36, RP11-368J21.3, SPNS3, RP11-134G8.6, RP4-614O4.11, ANKRD20A5P, AP002884.2, SPDYE18, PKD1L3
